late endosome
Rattus norvegicus, Gene Ontology annotations

A prelysosomal endocytic organelle differentiated from early endosomes by lower lumenal pH and different protein composition. Late endosomes are more spherical than early endosomes and are mostly juxtanuclear, being concentrated near the microtubule organizing center.

Identifier: GO:0005770
Synonyms: prevacuolar compartment
Parent terms: is a endosome
Child terms with annotated genes: multivesicular body (68); late endosome membrane (165); Mon1-Ccz1 complex (4)
Aspect: cellular component
Evidence codes: EXP inferred from experiment; IBA biological aspect of ancestor; IDA direct assay; IEA electronic annotation; ISO sequence orthology; ISS sequence or structural similarity; TAS traceable author statement

Genes annotated directly (50):
- Ttpa (alpha tocopherol transfer protein): is active in, IBA | located in, IDA PMID:14531858
- Atp7b (ATPase copper transporting beta): located in, IDA PMID:16741141; ISS; IEA; ISO
- Chmp3 (charged multivesicular body protein 3): located in, IDA PMID:18076377; IEA; ISO
- Atg9a (autophagy related 9A): located in, IDA PMID:16940348; ISO
- Kidins220 (kinase D-interacting substrate 220): located in, IDA PMID:17724123; IEA
- Ankrd13d (ankyrin repeat domain 13D): is active in, IBA | located in, IEA
- Rab31 (RAB31, member RAS oncogene family): is active in, IBA | located in, IDA PMID:11746448
- Tmem230 (transmembrane protein 230): located in, ISS; IEA
- Dync1li2 (dynein, cytoplasmic 1 light intermediate chain 2): located in, IDA PMID:21169557
- Lamtor3 (late endosomal/lysosomal adaptor, MAPK and MTOR activator 3): is active in, ISO | located in, IEA; ISO
- Cst7 (cystatin F): is active in, IBA | located in, ISO
- Ntrk1 (neurotrophic receptor tyrosine kinase 1): located in, IDA PMID:17724123; IEA; ISO
- Parm1 (prostate androgen-regulated mucin-like protein 1): is active in, IBA | located in, ISS; ISO
- Pik3r4 (phosphoinositide-3-kinase, regulatory subunit 4): is active in, IBA | located in, ISS; IEA; ISO
- Sdf4 (stromal cell derived factor 4): located in, IDA PMID:17442889; ISS; IEA; ISO
- Ap5m1 (adaptor related protein complex 5 subunit mu 1): is active in, IBA | located in, ISS; ISO
- Map2k2 (mitogen activated protein kinase kinase 2): located in, TAS PMID:19565474; IEA
- Map1lc3a (microtubule-associated protein 1 light chain 3 alpha): located in, IDA PMID:19337031
- Hap1 (huntingtin-associated protein 1): located in, TAS PMID:12021262
- Prkaa1 (protein kinase AMP-activated catalytic subunit alpha 1): is active in, IEA; ISO | located in, IEA
- Atp7a (ATPase copper transporting alpha): located in, IDA PMID:16741141; ISO
- Arf1 (ARF GTPase 1): located in, IDA PMID:21421027
- Gja1 (gap junction protein, alpha 1): located in, IDA PMID:16162097
- Lipc (lipase C, hepatic type): located in, IDA PMID:14701798
- Siglec1 (sialic acid binding Ig like lectin 1): is active in, IBA | located in, ISO
- Mapk3 (mitogen activated protein kinase 3): located in, TAS PMID:19565474; IEA
- Tmem192 (transmembrane protein 192): is active in, IBA | located in, ISS; IEA; ISO
- Elapor1 (endosome-lysosome associated apoptosis and autophagy regulator 1): colocalizes with, IBA; IEA | located in, ISO
- Tmem163 (transmembrane protein 163): is active in, IEA; ISO
- Lamp1 (lysosome associated membrane protein 1): is active in, ISO | located in, ISO
- Rap1a (RAP1A, member of RAS oncogene family): located in, IDA PMID:17724123; IEA
- Dync1li1 (dynein cytoplasmic 1 light intermediate chain 1): located in, IDA PMID:21169557
- Nsg1 (neuronal vesicle trafficking associated 1): is active in, IBA | located in, IDA PMID:28874679; IEA; ISO
- Mfsd12 (major facilitator superfamily domain containing 12): located in, ISO | part of, IEA
- Cd2ap (CD2-associated protein): is active in, ISO
- Apoe (apolipoprotein E): located in, IDA PMID:7806565
- Snx16 (sorting nexin 16): is active in, IBA | located in, ISS; IEA; ISO
- Prkaa2 (protein kinase AMP-activated catalytic subunit alpha 2): is active in, ISO | located in, IEA
- Nsg2 (neuronal vesicle trafficking associated 2): is active in, IBA | located in, IDA PMID:28874679
- Rab9a (RAB9A, member RAS oncogene family): is active in, IBA | located in, EXP PMID:12051767; IEA; ISO
- Stk11 (serine/threonine kinase 11): is active in, ISS; ISO | located in, IEA
- Mapk1 (mitogen activated protein kinase 1): located in, TAS PMID:19565474; IEA
- Mapkap1 (MAPK associated protein 1): is active in, ISS; ISO
- Stx8 (syntaxin 8): is active in, ISO | located in, IEA; ISO
- Rab14 (RAB14, member RAS oncogene family): located in, IDA PMID:15004230
- Igf2r (insulin-like growth factor 2 receptor): is active in, IBA | located in, IDA PMID:19337031; IEA; ISO
- Axin1 (axin 1): is active in, ISS; ISO | located in, IEA
- Rab7a (RAB7A, member RAS oncogene family): is active in, IBA | located in, TAS PMID:11514537; IDA PMID:19337031; ISO
- Magi2 (membrane associated guanylate kinase, WW and PDZ domain containing 2): located in, IDA PMID:17724123; IEA
- Map2k1 (mitogen activated protein kinase kinase 1): located in, TAS PMID:19565474; IEA

Genes annotated directly: located in, IEA (9):
Stard3, Haus8l2, ENSRNOG00000067941, Unc13d, Baiap3, Rhob, Tcirg1, Vps35, Vps29

Genes annotated directly: located in, ISS; IEA; ISO (17):
Abca3, Apoa5, Bace1, Cd74, Cxcr4, Grin2b, Insr, Ldlr, Mtm1, Osbpl1a, Pcsk9, Pik3c3, Rab27a, Rab27b, Rapgef2, Sqstm1, Vps36

Genes annotated directly: located in, ISO (58):
Ube2a Cd1d1 Tf Lamtor2 Tmem9 Smo Ctns Vps33a Ddit3 Slc11a1 Tsg101 Src Htt Nmnat2 F2r Myo5a Dnm1l Vps39 Tmem59 Gnpnat1 Slc11a2 Slc30a3 Derl1 Vopp1 Washc1
Ap5s1 Chmp2b Kcnq1 Derl2 Vps11 Ccz1 Ctss Lgmn Stx7 Rmc1 Tmem25 Slc30a2 Slc31a1 Exoc8 Vps4a Vps33b Zc3hav1 Mvb12b Vps16 Atp9a Mon1b Sppl2a Rab34 Rnf128 RT1-DMa
Rab22a Irgm Chid1 Slc9a6 Zfyve26 Lamp2 Mcoln1 Rilp

Genes annotated directly: is active in, IBA (5):
- Rab9b (RAB9B, member RAS oncogene family)
- Clcn7 (Cl-/H+ antiporter 7)
- Rnf133 (ring finger protein 133)
- Clcn6 (Cl-/H+ antiporter 6)
- Rnf149 (ring finger protein 149)

Genes annotated directly: located in, IEA; ISO (33):
Psen2 Hspa8 Bltp3a Rasef Lamp5 Dennd10 Uvrag Atp13a2 Npc2 Vipas39 Vps18 Cln3 Negr1 Vps41 Wdr48 Snx14 Slc31a2 Snx32 Vps13c Vamp5 Astn2 Kcmf1 Ankrd13b Ticam2 Ecpas
Spg11 Cd63 Ifnar1 Sla2 Ankrd27 Bst2 Vps26b Dysf

Genes annotated directly: located in, ISS; ISO (7):
Clcn3, Grn, Micall1, Nbr1, Psap, Slc30a4, Slc38a9

Genes annotated directly: is active in, IBA | located in, IEA; ISO (6):
- Rubcn (rubicon autophagy regulator)
- Abca5 (ATP binding cassette subfamily A member 5)
- Rab7b (Rab7b, member RAS oncogene family)
- Fyco1 (FYVE and coiled-coil domain autophagy adaptor 1)
- Ankrd13a (ankyrin repeat domain 13a)
- M6pr (mannose-6-phosphate receptor, cation dependent)

Shown not to apply (2):
- Trappc9 (trafficking protein particle complex subunit 9): located in, ISO
- Rufy1 (RUN and FYVE domain containing 1): located in, ISO

Further genes annotated to more specific terms (132):
Abcb6, Abhd6, Acp3, Anxa2, Anxa6, Anxa8, Arap1, Arl8a, Arl8b, Atp10b, Atp13a3, Atp13a4, Atp13a5, B2m, Bloc1s6, Cd79a, Cdc50a, Cdip1, Chmp1a, Chmp1b, Chmp1b2, Chmp2a, Chmp4b, Chmp4bl1, Chmp4c,
Chmp5, Chmp6, Chmp7, Clcn4, Crhbp, Crhr1, Cst3, Ctsl, Cyb561a3, Egfr, Entrep1, Gfra1, Gimap5, Gpr65, Hgs, Ifitm2, Ifitm3, Kcnk6, Lamp3, Lamtor1, Lamtor1l1, Laptm4a, Laptm4b, Litaf, Litafd,
Lrat, Lrrk2, Marchf1, Mbl1, Mbl2, Mcoln2, Mcoln3, Mitd1, Mmd, Mon1a, Mr1, Mreg, Mtmr4, Mvb12a, Myof, Nedd4l, Notch1, Npc1, Osbpl11, Osbpl9, Pikfyve, Pip4p1, Pip4p2, Pld1, Pld3,
Plekhm1, Pmel, Prkar1a, Prkar1b, Rab11a, Rab39a, Rab44, Rnf13, RT1-B, RT1-Ba, RT1-Bb, RT1-Da, RT1-Db1, RT1-DMb, RT1-Ha, Sftpa1, Sftpb, Sftpc, Sftpd, Si, Slc17a8, Slc1a1, Slc29a3, Slc2a4, Slc39a14,
Slc9a8, Slc9a9, Snf8, Sorl1, Spaar, Stard3nl, Steap3, Stoml1, Stx11, Tmem106b, Tpcn2, Tpt1, Tpt1l2, Tpt1l3, Tspan15, Ube2m, Ubxn6, Vamp7, Vamp8, Vamp9, Vps37a, Vps37b, Vps37c, Vps37d, Vps4b,
Vti1b, Wdr81, Wdr91, Yipf1, Yipf2, Zmpste24, Zp2
